regulation of short-term neuronal synaptic plasticity (GO:0048172)
Mus musculus, miEAA, GO Annotations indirect mature

microRNAs (61):
mmu-miR-1a-3p, mmu-miR-9-5p, mmu-miR-543-3p, mmu-miR-451a, mmu-miR-124-3p, mmu-miR-8103, mmu-miR-449a-5p, mmu-miR-410-3p, mmu-miR-30a-5p, mmu-miR-190a-5p, mmu-miR-206-3p, mmu-miR-3961, mmu-miR-466f-3p, mmu-miR-381-3p, mmu-miR-669c-3p, mmu-miR-324-3p, mmu-miR-34a-5p, mmu-miR-466d-5p, mmu-miR-425-5p, mmu-miR-136-5p, mmu-miR-466i-5p, mmu-miR-374b-5p, mmu-miR-223-3p, mmu-miR-149-5p, mmu-miR-15a-5p,
mmu-miR-24-3p, mmu-miR-467f, mmu-miR-743b-3p, mmu-miR-709, mmu-miR-329-3p, mmu-miR-760-5p, mmu-miR-369-3p, mmu-miR-30d-5p, mmu-miR-181a-5p, mmu-miR-495-3p, mmu-miR-297a-5p, mmu-miR-449c-5p, mmu-miR-452-5p, mmu-miR-669b-5p, mmu-miR-1195, mmu-miR-466k, mmu-miR-466q, mmu-miR-340-5p, mmu-miR-344d-3p, mmu-miR-449b, mmu-let-7b-5p, mmu-miR-3065-5p, mmu-miR-362-3p, mmu-miR-5101, mmu-miR-758-3p,
mmu-miR-1306-5p, mmu-miR-34c-5p, mmu-let-7d-5p, mmu-miR-743a-3p, mmu-miR-3071-5p, mmu-miR-34b-5p, mmu-miR-466l-5p, mmu-miR-466n-5p, mmu-miR-3089-5p, mmu-miR-344e-3p, mmu-miR-7b-5p
